Organism: Mus musculus
Source: UniBind robust binding sites (part 2 of 2)
Method: ChIP-seq peaks with a well-placed motif match, within 1000 bases of a transcription start site; from most of the collection's experiments

Genes with a site, most supported first, continued:
Eefsec, ENSMUSG00000107561, Sec61a1, Gm44430, Chchd6, Zxdc, Slc41a3, Nup210, Tmem43, Chchd4, Xpc, Lsm3, Slc6a6, Nr2c2, ENSMUSG00000045095, Lrig1, Foxp1, ENSMUSG00000088699, Gpr27, Rybp, Shq1, Ppp4r2, Sumf1, Arl8b, Edem1,
Setd5, Gt(ROSA)26Sor, Vhl, Tatdn2, Pparg, Tmcc1, Marchf8, Gm44957, Hnrnpf, ENSMUSG00000042087, Gm43863, Adipor2, Fbxl14, Wnk1, Cecr2, Foxj2, Gm26826, Lpcat3, Mlf2, Cops7a, ENSMUSG00000065765, Cd9, ENSMUSG00000101162, Fkbp4, Gm10069,
ENSMUSG00000107946, Ybx3, Etv6, Borcs5, Dusp16, Cdkn1b, Lockd, H2aj, ENSMUSG00000105415, Eps8, Aebp2, Recql, Golt1b, Kras, Gm15706, Rassf8, ENSMUSG00000085658, Gm43909, Stk38l, Klhl42, Sinhcaf, ENSMUSG00000085355, Bicd1, Mir935, Ppp6r1,
Gm44878, Tmem238, Ube2s, Zfp524, Fiz1, Gm44973, Zfp787, Gm45841, Gm36371, Zfp28, Zscan18, Trim28, Selenow, Ccdc9, Arhgap35, Strn4, Fkrp, Calm3, Irf2bp1, Six5, Meiosin, Opa3, Gm44698, Bcl3, Pvr,
ENSMUSG00000090075, Kcnn4, Zfp428, Rps19, ENSMUSG00000108523, Cic, Bckdha, Exosc5, Egln2, Numbl, ENSMUSG00000084974, Sptbn4, Sertad1, Fbl, ENSMUSG00000109015, Eid2, Eid2b, Lrfn1, Fam98c, ENSMUSG00000099098, Yif1b, Ppp1r14a, Dpf1, Zfp568, Zfp382,
Nfkbid, Usf2, Gm17077, Gm12758, ENSMUSG00000086526, Cebpg, ENSMUSG00000108333, Cebpa, Gm45091, Nudt19, ENSMUSG00000097509, Uri1, Ccne1, 1700028J19Rik, 2410002F23Rik, Gm28496, Kcnc3, ENSMUSG00000109491, Kcna7, Bax, Grin2d, Nomo1, Ldha, Tsg101, Tmem86a,
Gm45474, Ptpn5, Nav2, Prmt3, Fancf, Herc2, Gm34121, Ube3a, Klf13, Nsmce3, Tars3, Chsy1, Adamts17, Mef2a, Synm, Gm45102, Chaserr, Polg, ENSMUSG00000108599, Mesp1, Mesp2, Anpep, Zfp710, Idh2, Man2a2,
Crtc3, Pde8a, Cpeb1, Btbd1, Hdgfl3, Mex3b, ENSMUSG00000109383, Tlnrd1, Abhd17c, ENSMUSG00000097016, Tmem135, Gm44995, Picalm, 2310010J17Rik, Nars2, C230038L03Rik, Gab2, Acer3, Dgat2, Gdpd5, Arrb1, ENSMUSG00000097974, Lipt2, Pgm2l1, Gm34821,
Rab6a, Mrpl48, P2ry2, Fchsd2, Inppl1, Pgap2, Nup98, Cavin3, Gm45667, Mrpl17, Dennd5a, Swap70, Pde3b, 4933406I18Rik, Xylt1, Gm45153, Smg1, 4930583K01Rik, Knop1, Iqck, Eef2k, Polr3e, Slc68a2, Cdr2, Ubfd1,
Ears2, Prkcb, Rbbp6, ENSMUSG00000108452, Sbk1, Rabep2, Atxn2l, Sgf29, 2510046G10Rik, Aldoa, Doc2a, Taok2, Kctd13, Mylpf, Tbc1d10b, Sephs2, Gm44729, Srcap, 1700008J07Rik, Bcl7c, Mir762, Stx4a, Gm21974, Vkorc1, Prss36,
Fus, Bag3, Mcmbp, Tacc2, Plekha1, ENSMUSG00000086108, 2310057M21Rik, Pstk, Chst15, Gm10584, Fam53b, Ctbp2, 9430038I01Rik, Bnip3, Pwwp2b, Utf1, Mtg1, Hras, Lrrc56, Mir210, Slc25a22, Rplp2, Tspan4, Ap2a2, Dusp8,
ENSMUSG00000109958, Ascl2, Nap1l4, Ppfia1, Fadd, Mcoln1, Map2k7, Gm49320, Ccl25, Elavl1, Efnb2, ENSMUSG00000040467, Arglu1, Mir7654, ENSMUSG00000085573, Ing1, Ankrd10, Mir7238, Cul4a, Pcid2, Lamp1, Tfdp1, Gas6, Rasa3, Champ1,
Coprs, Gm37844, Agpat5, Vps36, Smim19, Slc20a2, Vdac3, Ikbkb, Kat6a, Adam9, Tm2d2, Tacc1, Fgfr1, Nsd3, Ddhd2, Gm17484, Hgsnat, Rnf170, Hook3, Gm45692, Thap1, Rab11fip1, Wrn, Purg, Gsr,
Gtf2e2, ENSMUSG00000049476, Rbpms, Eri1, Mfhas1, Lonrf1, Tusc3, Slc7a2, Mtus1, Ufsp2, Cfap96, Cfap97, Acsl1, Casp3, Primpol, Irf2, Gm16675, Stox2, Ing2, ENSMUSG00000074357, Cdkn2aip, E030037K01Rik, Dctd, Spcs3, Sap30,
Galnt7, ENSMUSG00000110289, Klhl2, Ndufa13, Tssk6, Yjefn3, Gatad2a, Slc25a42, Armc6, Sugp2, Homer3, Crtc1, Isyna1, Jund, ENSMUSG00000080058, Rab3a, Mpv17l2, Arrdc2, Nr2f6, Colgalt1, Unc13a, Jak3, Calr3, 1700030K09Rik, Slc35e1,
ENSMUSG00000097000, Med26, Large1, Rasd2, Arhgap10, ENSMUSG00000097882, Lsm6, Mmaa, ENSMUSG00000097174, Smad1, Otud4, Anapc10, Abce1, Gab1, ENSMUSG00000109587, Inpp4b, Noazfp, Tbc1d9, ENSMUSG00000074228, Elmod2, Adgrl1, Misp3, Mir1199, Cacna1a, Nfix,
4921524J17Rik, 1700051O22Rik, Dnaja2, Itfg1, Phkb, Cbln1, Gm2694, Zfp423, Heatr3, ENSMUSG00000055968, Mir7071, Tent4b, Brd7, Cyld, Gm6658, Crnde, Mt2, Gm45774, Mt1, Herpud1, Gm15890, Cpne2, Arl2bp, Ciapin1, Coq9,
Mmp15, Ndrg4, Rrad, Gm33023, Hsf4, Matcap1, ENSMUSG00000110611, Hsd11b2, Ripor1, Slc12a4, Nfatc3, Utp4, Chtf8, Derpc, Pdf, Dhodh, Zfp821, Vac14, Exosc6, Pdpr, ENSMUSG00000084808, Zfp1, Maf, Cdyl2, Gan,
Cmip, Mbtps1, Dnaaf1, Hsdl1, Taf1c, Cotl1, Usp10, ENSMUSG00000092329, 6430548M08Rik, A330074K22Rik, Gse1, Cox4i1, Emc8, Gm27021, Irf8, Foxf1, ENSMUSG00000098560, Fbxo31, Map1lc3b, Zcchc14, Slc7a5, ENSMUSG00000074052, Zc3h18, Piezo1, Cdt1,
Aprt, Cbfa2t3, Spg7, Spire2, Rhou, Ccsap, Abcb10, Taf5l, Galnt2, Pgbd5, Trim67, Sprtn, Exoc8, Tsnax, Sipa1l2, Tarbp1, Irf2bp2, Gm26397, Tomm20, Pard3, Itgb1, Kbtbd3, Aasdhppt, Tmem123, Birc2,
Mtmr2, Panx1, Cep295, Smco4, Eif3g, S1pr2, Mir1900, Gm47079, Pde4a, Ilf3, Carm1, Yipf2, Timm29, Smarca4, Kank2, Zfp653, Gm16845, Gm49318, Dpy19l1, Gm47772, Herpud2, Gm29642, Eepd1, Vps26b, Ncapd3,
Zbtb44, ENSMUSG00000111673, Aplp2, Nfrkb, Ets1, St3gal4, 4930581F22Rik, Ddx25, Hspa8, Sc5d, Arhgef12, Usp2, H2ax, ENSMUSG00000105072, Gm48853, Bcl9l, Ddx6, Phldb1, Arcn1, Pafah1b2, Rexo2, Usp28, Pts, Gm47077, Pih1d2,
Nkapd1, Dixdc1, Arhgap20, Fdx1, Rdx, Zc3h12c, Poglut3, Npat, Atm, Acat1, Cul5, Gm16124, Rab39a, Idh3a, Ube2q2, Nrg4, Tmem266, Tspan3, Hmg20a, Peak1, Imp3, Snupn, Prmt2ip, Rpp25, Clk3,
Sema7a, Cd276, ENSMUSG00000103486, Nptn, Neo1, Adpgk, Arih1, Parp6, Myo9a, Senp8, Tle3, Kif23, Glce, Mir5133, Fem1b, Cln6, ENSMUSG00000094201, Aagab, Iqch, Smad3, Hacd3, Igdcc4, Parp16, Pdcd7, Kbtbd13,
Rbpms2, Ppib, Usp3, Rps27l, C2cd4a, Rnf111, Sltm, Mindy2, Gm10642, Adam10, Tcf12, Zfp280d, Gm27253, Rfx7, 4930509E16Rik, Nedd4, Prtg, Arpp19, Myo5a, Mapk6, 4933433G15Rik, Lysmd2, Lrrc1, ENSMUSG00000099094, Gclc,
Elovl5, Cilk1, Cgas, Eef1a1, Senp6, Irak1bp1, Ibtk, ENSMUSG00000103715, Ube3d, Dop1a, Snx14, Snhg5, 9330159M07Rik, Gm26611, Dipk2a, Atr, 1700065D16Rik, Gk5, Tfdp2, Atp1b3, Pxylp1, Spsb4, Faim, Mras, Armc8,
Stag1, Msl2, Ppp2r3a, Cep63, Anapc13, Amotl2, Cdv3, Dnajc13, Nudt16, Atp2c1, Alas1, Gm33564, Dusp7, Gpr62, Manf, ENSMUSG00000090207, Mapkapk3, Rassf1, Ifrd2, Gm16343, Inka1, Dag1, Rhoa, Tcta, Usp4,
Qrich1, Cdc25a, Map4, Dhx30, Smarcc1, Cspg5, Scap, Setd2, Lrrfip2, Mlh1, Epm2aip1, Trank1, Clasp2, 4930520O04Rik, Crtap, Glb1, Tmppe, Trim71, Cmtm7, Osbpl10, Stt3b, Tgfbr2, Azi2, Cmc1, Gm17399,
Ctdspl, Gm2415, Oxsr1, Xylb, Acvr2b, Csrnp1, ENSMUSG00000111639, Rpsa, Gm24044, Eif1b, D830035M03Rik, Rpl14, Ctnnb1, Nktr, Klhl40, Gm47108, Higd1a, ENSMUSG00000111079, Snrk, Abhd5, Usp27x, Gm14379, Xk, Bcor, Kdm6a,
Jade3, Cdk16, Il13ra1, Stag2, Gm37564, Apln, Zdhhc9, Elf4, Rap2c, Mbnl3, AW822252, Fgf13, Fmr1, ENSMUSG00000098736, Mtmr1, Hmgb3, Vma21, Zfp275, Mecp2, Flna, Pdk3, Phka1, Jpx, ENSMUSG00000099189, Atrx,
Morf4l2, BC065397, Rnf128, Acsl4, Mageh1, 9530051G07Rik, Mbtps2, Eif1ax, Rbbp7, Ap1s2, Msl3, Hccs, Gm15246, Mrpl15, Atp6v1h, Sgk3, Tcf24, ENSMUSG00000104025, Arfgef1, Prex2, Slco5a1, Rdh10, Stau2, Ube2w, Gm38342,
Jph1, Kcnq5, Ogfrl1, Col19a1, Unc50, Coa5, Mgat4a, Cracdl, Lonrf2, Tbc1d8, Rnf149, Uxs1, Tpp2, Nab1, Mfsd6, Ormdl1, Pms1, Gm28778, Hecw2, Sf3b1, Coq10b, ENSMUSG00000103030, Satb2, Clk1, Als2,
Fzd7, Nbeal1, Klf7, Fzd5, Acadl, Ikzf2, Atic, Ctdsp1, Zfp142, Bcs1l, ENSMUSG00000093155, Retreg2, Abcb6, Chpf, Tmem198, Farsb, Acsl3, Utp14b, Cul3, B3gnt7, Gm28626, Dis3l2, Ecel1, Eif4e2, Hjurp,
Ube2f, Erfe, Per2, Ndufa10, Dusp28, Thap4, Atg4b, Fam174a, Tnfrsf11a, Phlpp1, Gm20753, Tsn, Tmem37, Steap3, Mcm6, Mapkapk2, Nucks1, Nuak2, Tmcc2, Sox13, Btg2, Klhl12, Gm37935, Ppp1r12b, Kif21b,
Gm15850, Gm26781, Glrx2, Swt1, Trmt1l, 1700025G04Rik, Fam20b, Ralgps2, ENSMUSG00000101905, Rabgap1l, Prdx6, Mettl13, Mpzl1, Ildr2, ENSMUSG00000091393, Pogk, Fam78b, Gm16701, Uap1, Gm37748, Uhmk1, 4930500M09Rik, Tagln2, Rgs7, Ahctf1,
ENSMUSG00000073486, Psen2, Gm31728, Acbd3, Tmem63a, Nvl, Cnih4, Wdr26, Cnih3, Enah, Fbxo28, Gm37542, Kctd3, Vash2, Flvcr1, ENSMUSG00000097845, Atf3, Ints7, Dtl, Rcor3, Kcnh1, ENSMUSG00000099208, Zbtb2, Rmnd1, Dcph1,
Lrp11, Tab2, Stxbp5, ENSMUSG00000112146, Stx11, Abracl, Tnfaip3, Ifngr1, Slc35d3, Mtfr2, Tbpl1, LOC139637970, Stx7, Ptprk, Echdc1, ENSMUSG00000110830, Hdac2, Slc16a10, Amd1, Cdk19, ENSMUSG00000038491, Wasf1, Cdc40, Cd164, Armc2,
1700016J18Rik, Ostm1, Bend3, Atg5, Nus1, Asf1a, Smpdl3a, Sh3rf3, ENSMUSG00000055958, Septin10, Sowahc, Mcu, ENSMUSG00000071280, Ddit4, Unc5b, Gm36750, Ppa1, Tysnd1, Slc25a16, Rufy2, Atoh7, Herc4, ENSMUSG00000045391, Cisd1, Ipmk,
Specc1l, Smarcb1, Lss, Pofut2, Gm10941, Adarb1, Cfap410, Icosl, Agpat3, ENSMUSG00000112641, Gm47015, Shc2, Gm47163, Rnf126, Palm, Stk11, Atp5f1d, Midn, Efna2, Mob3a, Izumo4, Timm13, Gadd45b, Mfsd12, Ncln,
Gna11, Tle5, 1700028I16Rik, Txnrd1, Tcp11l2, Fhl4, Tmem263, Gnptab, Slc25a3, Amdhd1, Ccdc38, Fgd6, Vezt, Gm49628, Tmcc3, Nudt4, Atp2b1, Poc1b, Ccdc59, Mettl25, Pawr, Csrp2, Zdhhc17, Gm28592, Cnot2,
Gm31593, Cpm, Rap1b, Cand1, Tbc1d30, Gns, Rassf3, Ppm1h, Mir8104, Mettl1, Eef1akmt3, Ddit3, ENSMUSG00000092384, LOC139637967, Smarcc2, Mir8105, Drg1, Tbc1d10a, Lif, Ewsr1, Rhbdd3, Ccdc117, Pold2, Camk2b, Nudcd3,
A730071L15Rik, Zmiz2, Snora9, Snhg15, Gm24000, C1d, Sertad2, Aftph, Lgalsl, Gm12037, Vps54, B3gnt2, ENSMUSG00000092626, Cct4, ENSMUSG00000032985, Sptbn1, Gm8098, Fgf18, Mat2b, Nudcd2, Hmmr, Rnf145, Trim7, Zfp62, Tbc1d9b,
Grm6, Clk4, Msantd5l, Nhp2, Jade2, Ube2b, Gm12204, Ppp2ca, ENSMUSG00000093006, Septin8, Mir7671, Irf1, Slc22a5, P4ha2, Rapgef6, Mfap3, Fam114a2, Galnt10, Sap30l, 2010001A14Rik, Gemin5, Wnt9a, Snap47, Jmjd4, Pld6,
4930412M03Rik, Tom1l2, Drc3, Gid4, Atpaf2, Dhrs7b, Adora2b, Pigl, Ncor1, Snord49b, Snord49a, 2410006H16Rik, Lrrc75a, Mmgt2, Tvp23b, Hs3st3b1, Ntn1, Myh10, Aurkb, Borcs6, ENSMUSG00000072809, Per1, Rnf227, Chd3, Med11,
Slc25a11, Rnf167, Camkk1, 4732414G09Rik, Ncbp3, Rpa1, Smyd4, Crk, Rflnb, Nxn, Trp53i13, Traf4, Wsb1, ENSMUSG00000084969, Cdk5r1, Pex12, Synrg, Tada2a, Mrm1, Ggnbp2, Usp32, Appbp2, Appbp2os, Ppm1d, Tbx2,
2610027K06Rik, Ypel2, ENSMUSG00000098943, ENSMUSG00000105025, ENSMUSG00000098641, ENSMUSG00000104896, Vezf1, ENSMUSG00000018378, Trim25, Mmd, Ankrd40, Rsad1, Nxph3, Cisd3, Plxdc1, Gjd3, Smarce1, Stat5a, Retreg3, Tubg1, Tubg2, Plekhh3, Ezh1, Rundc1, Gm27029,
Ptges3l, Etv4, Hdac5, Mir8101, Fmnl1, ENSMUSG00000082706, Tanc2, Pitpnc1, Wipi1, Cdc42ep4, Nt5c, Gga3, Mrps7, Rnf157, Prpsap1, Sphk1, Ube2o, Jmjd6, Mettl23, Mfsd11, Sec14l1, Syngr2, Gm20708, Cyth1, Sgsh,
Slc26a11, Cep131, Faap100, Sirt7, Mir6936, Aspscr1, Rac3, Foxk2, Dnajc27, Adcy3, Ncoa1, Pfn4, Fam228b, Rock2, Gm22748, Ywhaq, Gm4419, Rnaseh1, Adi1, Ccdc71l, Tspan13, Arl4a, Arl4aos, Immp2l, Strn3,
Ap4s1, Hectd1, Npas3, Insm2, Ralgapa1, ENSMUSG00000046747, ENSMUSG00000092949, Gm527, Klhdc2, Dact1, Gpr135, Pcnx4, Six1, Sgpp1, Mthfd1, Gm47525, Zbtb25, Plekhg3, Mir5135, Rab15, Pals1, Plekhh1, Vti1b, Susd6, Gm47941,
Srsf5, ENSMUSG00000112880, Ttc9, Pcnx1, Rbm25, Nek9, Cipc, Ism2, Galc, Gm47439, Ptpn21, Zc3h14, Foxn3, Ttc7b, Golga5, Lyset, Moap1, Syne3, Atg2b, Gskip, Papola, ENSMUSG00000097847, Eml1, Yy1, Gm34220,
Dlk1, Dync1h1, Gm35558, Tecpr2, Cinp, Traf3, Eif5, Zfyve21, Xrcc3, Mir203, Cdca4, Jag2, Btbd6, Esyt2, Gdi2, Dip2c, Chrm3, Gng4, Rala, ENSMUSG00000113528, Elmo1, H2ac13, H2bc13, H3c10, ENSMUSG00000105014,
H3c8, H1f4, H1f2, Carmil1, A530084C06Rik, Foxc1, Cdyl, Fars2, Lyrm4, Rreb1, ENSMUSG00000114638, ENSMUSG00000100071, Mylip, Atxn1, 5033430I15Rik, Fam8a1, Fgd3, Bicd2, Spin1, Sfxn1, Arl10, Rnf44, Gprin1, Uimc1, Pcbd2,
Slc25a48, Hnrnpa0, Gkap1, Kif27, Naa35, Gas1, Gm48488, Zfp367, Gm47513, Cdc14b, 1810034E14Rik, Prxl2c, Adcy2, ENSMUSG00000113121, Tppp, Gm15912, Ahrr, Erap1, Ell2, ENSMUSG00000114125, Mctp1, Nr2f1, 9330111N05Rik, Gm4211, Atg10,
Zcchc9, Zfyve16, Jmy, Lhfpl2, Tbca, Hmgcr, Ptcd2, Mrps27, Elovl7, Pde4d, Mir1904, Plk2, Mier3, Map3k1, Mtrex, Dhx29, Snx18, Parp8, Hcn1, Paip1, Pxk, Atxn7, Thoc7, Ppp3cb, 1810062O18Rik,
Kat6b, Slmap, Cacna1d, Tkt, Prkcd, Stimate, Nt5dc2, Drgx, Bmpr1a, Ccser2, Ero1a, Cnih1, Gm48933, Gch1, Naa30, 4931414P19Rik, Carmil3, Cryl1, Xpo4, Zdhhc20, Micu2, ENSMUSG00000097303, Shisa2, ENSMUSG00000097997, ENSMUSG00000098626,
Kctd9, Cdca2, Dock5, Ppp3cc, Lgi3, Fhip2b, Rb1, Zc3h13, Enox1, Akap11, Naa16, Kbtbd7, Fbxl3, Obi1, Spry2, Gpr180, Dnajc3, Stk24, Rimoc1, Gm2093, Prkaa1, Dab2, Nup155, Dnajc21, Golph3,
1810049J17Rik, Myo10, Ank, Cct5, Atpsckmt, Cpq, Stk3, Pabpc1, Rrm2b, ENSMUSG00000115249, Ubr5, Gm49312, Rad21, Ext1, Zhx2, Tmem65, Rnf139, Gm49356, Sqle, Phf20l1, Zfat, Ago2, Ptk2, Gm49066, Ptp4a3,
Scrib, Puf60, Gpaa1, Hsf1, Bop1, Dgat1, Adck5, Arhgap39, Elfn2, Csnk1e, Sun2, Gm16576, Cbx6, Npcd, Cbx7, Pdgfb, Tab1, Mgat3, Mief1, Atf4, Adsl, Smdt1, Naga, Pheta2, Pacsin2,
Ttll12, Phf21b, Atxn10, Celsr1, Gramd4, Cerk, ENSMUSG00000086424, Brd1, Selenoo, Mapk12, Dennd6b, Ppp6r2, Kif21a, Tmem117, Scaf11, Rpap3, Rapgef3, Hdac7, Rhebl1, Spats2, Asic1, Lima1, Gm49494, Csrnp2, Acvr1b,
Nr4a1, Soat2, Zfp740, Glis2, Ubald1, Anks3, Dnaaf8, Usp7, Txndc11, Ercc4, A930007A09Rik, Nde1, Marf1, Dnm1l, Mapk1, Tmem191, Snap29, Pi4ka, Ccdc74a, Klhl22, Fam246a, Dgcr8, Comt, Txnrd2, Gp1bb,
Septin5, Gm49601, Eif4g1, Etv5, P3h2, Atp13a3, Dlg1, Pak2, Tnk2, Lrch3, Hacd2, ENSMUSG00000116840, Gsk3b, Arhgap31, B4galt4, Igsf11, 4932412D23Rik, Gramd1c, Cblb, Nfkbiz, Zbtb11, ENSMUSG00000102101, Tfg, Cpox, Crybg3,
Zfp654, Chmp2b, Hemk2, Bach1, Olig1, Itsn1, Cryzl1, Runx1, Hmgn1, Dscam, Scaf8, Gm21926, Arid1b, Zdhhc14, Snx9, Serac1, Gtf2h5, Tulp4, ENSMUSG00000023809, Prkn, Pacrg, Wtap, Sod2, Dll1, Chd1,
Tnfrsf12a, Gm53023, Pdpk1, Zfp598, Meiob, Hagh, Fahd1, Mapk8ip3, Jpt2, Unkl, Arhgdig, Dusp1, Grm4, Smim29, ENSMUSG00000116884, Ilrun, Tcp11, Gm50238, Zfp523, ENSMUSG00000117171, Def6, ENSMUSG00000002250, Tead3, Kctd20, ENSMUSG00000117080,
Cdkn1a, Cpne5, ENSMUSG00000117575, Rnf8, ENSMUSG00000098374, ENSMUSG00000117376, Btbd9, Gm50240, Cbs, Akap8, Cyp4f41-ps, Zfp472, Angptl4, Cd320, H2-K1, H2-DMa, Ehmt2, Msh5, Prrc2a, Gm17705, Ddx39b, Gm22589, H2-D1, Nrm, ENSMUSG00000106106,
ENSMUSG00000118642, Tnfrsf21, Slc35b2, Slc29a1, Polh, Xpo5, Lrrc73, Cnpy3, Ubr2, Tfeb, Nfya, Oard1, Plcl2, Tbc1d5, ENSMUSG00000103753, Rab5a, Zfp119b, Sema6b, Fem1a, Kdm4b, Ptprs, Tnfsf9, Gm11110, Fbxl17, Fer,
A930002H24Rik, Vapa, Twsg1, Ddx11, ENSMUSG00000073374, Tgif1, Emilin2, Spdyaos, Memo1, Qpct, Rmdn2, Atl2, ENSMUSG00000117393, Six2, Ttc7, 4833418N02Rik, Epcam, Bambi, Jcad, Svil, Mir1893, Gm28529, Thoc1, Usp14, Rock1,
Lama3, Trappc8, Rnf125, Ino80c, Rprd1a, Tpgs2, AW554918, Iws1, Wdr36, Slc35a4, Apbb3, Cd14, Pcdh1, Pggt1b, Ap3s1, Atg12, Dtwd2, Gm16283, Snx24, Prrc1, Chsy3, Smim3, Dctn4, Mir378a, Adrb2,
Gm9949, Txnl1, Zfp532, ENSMUSG00000117992, Spire1, Seh1l, Gm26910, Tcf4, Mex3c, Pias2, Pstpip2, Slc66a2, Lrp5, Kmt5b, Chka, ENSMUSG00000082848, ENSMUSG00000024869, Gm16312, Nudt8, 4833408A19Rik, Cdk2ap2, Grk2, Pcx, Rce1, Eif1ad,
Banf1, Ccdc85b, Znhit2, Arl2, Plcb3, Vegfb, Tmem179b, Rab3il1, Myrf, Syt7, Gm336, Stx3, Patl1, ENSMUSG00000086213, Tle4, Gnaq, Prune2, Ostf1, Nmrk1, D030056L22Rik, Gda, 1110059E24Rik, Abhd17b, Apba1, Tjp2,
Pabir1, Pip5k1b, ENSMUSG00000117979, Glis3, Brd10, Gm50373, Rnls, Htr7, Pcgf5, Ppp1r3c, Exoc6, Cyp26a1, Rbp4, Tbc1d12, Ccnj, Sfrp5, Loxl4, Dnmbp, Erlin1, Kazald1, Hps6, Nfkb2, 4833438C02Rik, Pcgf6, Gm55328,
Dusp5, Gm50394, Smc3, Rbm20, Shoc2, Bbip1, Casp7, Pdzd8, Nanos1, Eif3a, Grk5, Csf2ra, Fam171a1, Nmt2, Fam107b, Frmd4a, Sephs1, Ccdc3, Proser2, Usp6nl, ENSMUSG00000118578, Prkcq, Trdmt1, Stam, Stamos,
Cacnb2, ENSMUSG00000075525, Skida1, ENSMUSG00000086340, Mir7655, 4930426L09Rik, Pip4k2a, Psd4, Nrarp, Traf2, Camsap1, Tmem250, Sec16a, 0610009E02Rik, Cacfd1, Rxra, Olfm1, Ralgds, Ddx31, Gtf3c4, Rapgef1, Slc27a4, Dync2i2, Nup188, Dolk,
Ciz1, St6galnac4, ENSMUSG00000085397, Lrsam1, Rpl12, Ralgps1, Mvb12b, Ttll11, Golga1, Epc2, Stam2, Fmnl2, Rbms1, Tank, Cobll1, ENSMUSG00000086881, Galnt3, Gm28638, Bbs5, Klhl23, Ssb, Pdk1, Ola1, Wipf1, Hoxd8,
Agps, Osbpl6, Nckap1, Nup35, Zc3h15, Clp1, Madd, Arfgap2, Slc35c1, Prdm11, Prr5l, Caprin1, Hipk3, Depdc7, Lpcat4, Spred1, Bmf, Inafm2, Bahd1, Gchfr, Spint1, Rtf1, Mga, Haus2, Lrrc57,
Stard9, Cdan1, Ctdspl2, Mageb3, Slc30a4, Dtwd1, Fam227b, Usp8, Bcl2l11, Zc3h8, Stk35, Nop56, Vps16, Pced1a, Mrps26, 4930473A02Rik, Atrn, ENSMUSG00000085566, Mir6973b, Rnf24, Smox, Slc23a2, Gm14051, Crls1, Gm14104,
Bmp2, Jag1, Macrod2, Rrbp1, Naa20, Abhd12, Tmem74b, Tcf15, Tbc1d20, Bcl2l1, Asxl1, 2500004C02Rik, ENSMUSG00000079001, Dnmt3b, ENSMUSG00000079000, Necab3, E2f1, Map1lc3a, Spag4, Nfs1, Romo1, Plcg1, Pkig, Tomm34, Sys1,
Gm14302, Gm20458, Pigt, Snx21, Pcif1, 1110018N20Rik, Ube2v1, Cebpb, Mocs3, Dpm1, ENSMUSG00000093752, Zfp217, Pmepa1os, Gnas, Cdh4, Rps21, Mir3091, Cables2, Mrgbp, Ythdf1, Zbtb46, Sox18, Rgs19, Zc2hc1a, Mrps28,
Tpd52, Zbtb10, Ythdf3, Mtfr1, Nceh1, Tnik, Rpl22l1, ENSMUSG00000103827, ENSMUSG00000065361, ENSMUSG00000102505, Phc3, Skil, Gnb4, Afg2a, Nudt6, Mfsd8, Gm2011, Noct, Foxo1, Gm20402, Smad9, Pfn2, Serp1, Eif2a, Selenot,
Mbnl1, Miso1, Slc33a1, Gm26850, Ptx3, Mlf1, 1110032F04Rik, Gm17641, Kpna4, B3galnt1, Nmd3, Golim4, Gm37256, Mnd1, Fbxw7, Sh3d19, Etv3, Mef2d, Pmf1, Pygo2, Adar, Crtc2, Cers2, ENSMUSG00000093424, H2bc21,
Txnip, Lix1l, Man1a2, Ptgfrn, Slc22a15, Sike1, Dennd2c, Hipk1, Magi3, Kcnd3, Kcnd3os, Rap1a, Lrif1, Kcna3, Atxn7l2, Wdr47, Slc72a1, Gclm, Fnbp1l, Cyp2u1, ENSMUSG00000097761, Tet2, Gm42567, Manba, Nfkb1,
Ppp3ca, H2az1, ENSMUSG00000105676, Metap1, Eif4e, Rap1gds1, Pdlim5, Gtf2b, Pkn2, 9530052C20Rik, Gm43646, Gm43445, Ccn1, ENSMUSG00000097183, Prkacb, Miga1, Zzz3, Lrriq3, Fpgt, Ankrd13c, Tmem68, Tgs1, Rps20, Gm24016, Penk,
ENSMUSG00000085996, Nsmaf, Cfap418, ENSMUSG00000106355, Ints8, Pdp1, 1700123M08Rik, Cibar1, Tmem64, Nbn, Rmdn1, Ttpa, Ggh, Map3k7, Bach2, Cnr1, C9orf72, ENSMUSG00000084828, B4galt1, Ube2r2, Kif24, Nudt2, Glipr2, Rnf38, Fbxo10,
Tomm5, Dcaf10, Shb, Foxe1, ENSMUSG00000087383, Anks6, Tgfbr1, Tmeff1, Elp1, Abitram, ENSMUSG00000085654, Dnajc25, ENSMUSG00000092345, Ugcg, Megf9, Ttc39b, Dennd4c, ENSMUSG00000094498, Gm13283, Mtap, Hook1, 9530080O11Rik, Patj, Kank4, Dock7,
Ror1, Mier1, Plpp3, Zyg11b, Zfyve9, Ttc39a, Efcab14, Faah, ENSMUSG00000028700, ENSMUSG00000028698, Zswim5, Hyi, Med8, Szt2, Elovl1, Gm12862, Ybx1, Foxo6, Trit1, 1700125G02Rik, Gnl2, Ago4, Zmym6, Smim12, Phc2,
Azin2, Tmem54, Marcksl1, Tmem200b, Gm50475, Epb41, ENSMUSG00000070717, Oprd1, Taf12, Ppp1r8, Ahdc1, Trnp1, Nudc, Pigv, Arid1a, Sh3bgrl3, Pdik1l, Pnrc2, Pithd1, Id3, Epha8, Cdc42, Usp48, Kif17, Camk2n1,
Iffo2, Zbtb17, Efhd2, Gm29367, Prdm2, Mthfr, Clcn6, Disp3, Kif1b, Clstn1, Eno1, Rere, Vamp3, Camta1, Dnajc11, Zbtb48, Icmt, Hes5, Gm20421, Plch2, Rer1, Morn1, Prkcz, Ssu72, Dvl1,
Acap3, Pusl1, Gm16008, 9430015G10Rik, Agrn, Fam133b, Gm43017, Akap9, Cdk14, Abcb1a, Abcb4, Tmem243, Cacna2d1, Fam185a, Ccdc146, Armc10, Fbxl13, Reln, ENSMUSG00000088359, Gm43566, Pus7, Hycc1, Slc4a2, Gbx1, Prkag2,
2900005J15Rik, Kmt2c, Actr3b, Dnajb6, ENSMUSG00000053121, Dpysl5, Cgref1, Yes1, ENSMUSG00000107277, Pisd, Prr14l, Nelfa, ENSMUSG00000103608, Ablim2, Tada2b, Cfap184, Tbc1d14, D5Ertd579e, Mrfap1, Zbtb49, Lyar, Zfp518b, Cpeb2, Fbxl5, Gm43182,
Sepsecs, Anapc4, Rbpj, Pgcka1, Rell1, Ugdh, Sgcb, Gm43799, Clock, Gm7467, Cracd, ENSMUSG00000103529, Polr2b, Noa1, Uba6, Rufy3, Gm9958, Ankrd17, Uso1, Naaa, 2010109A12Rik, Ccni, Vamp9, Nkx6-1, 1700016H13Rik,
Pkd2, Thoc2l, Lrrc8b, Ephx4, Gm42902, Glmn, Rpap2, Gm43592, Tmem175, Gak, Pole, Pxmp2, Fbrsl1, Ttc28, Mn1, Tpst2, Ficd, Ssh1, Acads, Cabp1, Dynll1, ENSMUSG00000086368, Pxn, Rab35, 1110006O24Rik,
Vsig10, ENSMUSG00000072688, Ksr2, Trafd1, Gm42020, Mapkapk5, Adam1a, Gm42878, Cux2, Vps29, Rad9b, P2rx4, Anapc5, ENSMUSG00000087336, Mlxip, Gm15747, Pitpnm2, Sbno1, ENSMUSG00000099144, Gm37415, Rilpl1, Gm43034, Ncor2, Dhx37, Nipsnap2,
Gtf2i, Tbl2, Nyap1, Zfp68, Gm42815, Dnaaf5, ENSMUSG00000086873, Get4, Gna12, Foxk1, Radil, Wipi2, Rnf216, Smurf1, Zfp655, Flt1, Pomp, Uspl1, Mm2pr, Gm43332, B3glct, Pon2, Asns, Mios, Glcci1,
A430035B10Rik, Coxfa4, Tmem168, Mdfic, Capza2, Cped1, Zfp800, Rbm28, Smo, Nrf1, Ube2h, 1700095J07Rik, Wdr91, D630045J12Rik, Ubn2, Clec2l, Parp12, 4930599N23Rik, Agk, Casp2, Cul1, ENSMUSG00000052241, Zfp777, ENSMUSG00000092928, Zfp746,
Hnrnpa2b1, Tax1bp1, Gm43966, Vopp1, Abcg2, Smarcad1, Gng12, ENSMUSG00000053442, Il12rb2, Usp39, Mat2a, Particl, Dguok, Paip2b, Exoc6b, Cct7, Pradc1, Egr4, Dusp11, 4930553P18Rik, Tgfa, Pcbp1, 1600020E01Rik, Gmcl1, Gm44036,
Gfpt1, H1f10, Gm5577, ENSMUSG00000106591, Abtb1, Gm15612, Plxna1, Klf15, Rbsn, Kbtbd8, ENSMUSG00000085413, Tmf1, Prok2, Gm26748, Pdzrn3, Itpr1, Bhlhe40, Thumpd3, Gm43868, Irak2, Hrh1, Zfp637, Csgalnact2, Zfp248, Erc1,
Il17ra, Tmem121b, Bid, Usp18, Phb2, Emg1, P3h3, Ptms, ENSMUSG00000055818, Zfp384, Lrp6, Atf7ip, Gm44140, Plekha5, C2cd5, Etnk1, Itpr2, Mrps35, Dennd5b, Resf1, Leng8, D030047H15Rik, Ppp1r12c, U2af2, Gm45133,
Zfp667, ENSMUSG00000109594, Rnf225, Dhx34, Inafm1, Bbc3, Zc3h4, Slc1a5, Gm16174, Erf, Rab4b, Akt2, Fbxo17, Actn4, Kcnk6, Spint2, Zfp74, ENSMUSG00000063623, Zfp82, Arhgap33, Kmt2b, Mir3569, ENSMUSG00000097750, Scn1b, Gramd1a,
Uba2, Gpi1, Garre1, Chst8, Lrp3, Tshz3, Ptov1, Slc6a21, Ppfia3, Mtag2, Gm45619, Nipa2, ENSMUSG00000087178, Mtmr10, Gm45212, Mphosph10, Mcee, Tm2d3, Snrpa1, Selenos, Gm45081, Igf1r, Arrdc4, Mfge8, LOC118567517,
Sema4b, Cib1, Gdpgp1, Furin, Sec11a, Rps17, Whamm, Zfand6, 2610206C17Rik, Crebzf, Usp35, Aqp11, Map6, Chrdl2, Relt, Arhgef17, Rhog, Taf10, Lmo1, Akip1, Ipo7, Wee1, Sbf2, Ampd3, B430319F04Rik,
Eif4g2, Itpripl2, ENSMUSG00000053081, Usp31, Cog7, Gm44987, Il4ra, Gsg1l, Maz, Armc5, Zfp696, Nsmce4a, Htra1, Edrf1, Ebf3, Glrx3, Bet1l, Ric8a, Snora52, Mob2, Ifitm10, Mrpl23, Igf2, Igf2os, Camsap3,
Abhd13, Lig4, Atp11a, Dlgap2, Mcph1, Nek3, Slc25a15, 1810012K16Rik, Htra4, Plekha2, ENSMUSG00000110148, Letm2, ENSMUSG00000043794, Plpp5, Lsm1, Bag4, Adgra2, Eif4ebp1, Ppp2cb, Leprotl1, Dusp4, Pcm1, Lrp2bp, Ankrd37, Snx25,
Gm15634, Slc25a4, Vegfc, Mfap3l, ENSMUSG00000109930, Clcn3, ENSMUSG00000045746, Sh3rf1, Psd3, Cilp2, Hapln4, Upf1, Ell, Pik3r2, ENSMUSG00000100691, Myo9b, Haus8, Abhd8, Mrpl34, Fcho1, Tpm4, Rab8a, Gm16091, Tom1, Gm45822,
Nr3c2, Slc10a7, Rbmxl1, Zfp827, Smarca5, Rnf150, Scoc, Dnajb1, Pkn1, Adgre5, Asf1b, Gm10644, Prkaca, Samd1, Gm26887, Ier2, Trir, Neto2, Mir8109, Siah1a, ENSMUSG00000074178, N4bp1, ENSMUSG00000098434, Nkd1, Irx5,
Gnao1, Gm30606, Nup93, Kifc3, Usb1, Zfp319, Cfap20, Csnk2a2, Setd6, Bean1, Cbfb, Ctcf, Thap11, Nutf2, ENSMUSG00000110586, Esrp2, 1810019D21Rik, Slc7a6, Slc7a6os, Prmt7, Terf2, Mir7075, Nfat5, Nob1, Psmd7,
Zfhx3, Ap1g1, Phlpp2, Gm17344, St3gal2, Znrf1, Bcar1, Gcsh, Plcg2, Mlycd, Mir7687, 1700016A09Rik, Clmb, ENSMUSG00000104484, Cyba, Tcf25, 2310022B05Rik, Fam89a, Egln1, Disc1, Map3k21, Birc3, Fut4, Med17, Slc36a4,
Keap1, Ldlr, ENSMUSG00000097155, Septin7, Cdon, Hyls1, Pate2, Pknox2, Gramd1b, Ubash3b, Sorl1, Nectin1, Cbl, Nlrx1, Tmem25, Gm48702, Cadm1, Gm5617, Rbm7, Zbtb16, Sik2, Dnaja4, Lingo1, Ptpn9, Sin3a,
Scamp5, Csk, Hcn4, ENSMUSG00000074256, Anp32a, Smad6, Dennd4a, Spg21, Pif1, ENSMUSG00000059237, Lactb, Tpm1, Vps13c, Rora, Ccpg1, Pierce2, Mto1, Gm17324, Myo6, Phip, Sh3bgrl2, Nt5e, Syncrip, 9430037G07Rik, Plod2,
B430319G15Rik, Paqr9, Rnf7, Rasa2, Clstn2, Pik3cb, Nck1, Pccb, Ryk, Rab6b, Aste1, Nek11, Wdr82, Ppm1m, Sema3f, Rbm6, Rnf123, Prkar2a, Nckipsd, Mir6236, Cmtm6, Slc25a38, 5830454E08Rik, Trak1, Sec22c,
Tmem42, Gm9856, Gm49323, Exosc7, Zdhhc3, Tmem158, Limd1, Pim2, Tspan7, Med14, Gm14634, Usp9x, Slc9a7, Syn1, Dock11, Lonrf3, Phf6, Hprt1, ENSMUSG00000087365, Atp11c, F8a, Tbl1x, Zfx, Klhl15, Cited1,
Cstf2, Fam120c, A230072E10Rik, Ubqln2, Sms

Transcription factor: Hes1 (hes family bHLH transcription factor 1)
